Set: spindle orientation variant AB or P1 early emb WBPhenotype:0001106
Species: Caenorhabditis elegans
Database: WormEnrichr library RNAi Phenotypes WormBase 2018
Set type: genes associated with a phenotype

Genes (46):
- puf-11 (PUM-HD domain-containing protein)
- cdc-42 (Cell division control protein 42 homolog)
- dao-5 (Nucleolar protein dao-5)
- hmp-2 (Armadillo/beta-catenin-like repeat protein;Beta-catenin-like protein hmp-2)
- lin-5 (Spindle apparatus protein lin-5)
- rsa-1 (Serine/threonine-protein phosphatase 2A regulatory subunit rsa-1)
- par-2 (RING-type domain-containing protein)
- sart-3 (Spliceosome associated factor 3, U4/U6 recycling protein)
- par-3 (PDZ domain-containing protein;Partitioning defective protein 3)
- skp-1 (mammalian SKIP (Ski interacting protein) homolog)
- air-1 (Aurora kinase)
- lrr-1 (PIF1/LRR1 pleckstrin homology domain-containing protein)
- puf-3 (PUM-HD domain-containing protein)
- cogc-6 (Conserved oligomeric Golgi complex subunit 6)
- let-99 (Protein let-99)
- kbp-4 (KNL (kinetochore null) Binding Protein)
- ruvb-2 (RuvB-like 2)
- atad-3 (ATPase family AAA domain-containing protein 3)
- syf-1 (Pre-mRNA-splicing factor SYF1)
- K08E5.1 (uncharacterized protein)
- T04A8.7 (1,4-alpha-glucan branching enzyme)
- mex-6 (Zinc finger protein mex-6)
- cyb-3 (G2/mitotic-specific cyclin-B3)
- pri-2 (DNA primase large subunit)
- spn-4 (RRM domain-containing protein)
- gpr-1 (G-protein regulator 1)
- rfc-3 (Replication factor C subunit 3)
- ify-1 (Securin-like protein)
- gpr-2 (G-protein regulator 2)
- mbk-2 (Dual specificity tyrosine-phosphorylation-regulated kinase mbk-2)
- dli-1 (Dynein light intermediate chain)
- ddx-23 (putative ATP-dependent RNA helicase DDX23)
- top-2 (DNA topoisomerase 2 top-2)
- mel-28 (Protein mel-28)
- F54E7.9 (N-terminal methionine N(alpha)-acetyltransferase NatE)
- npp-1 (Nucleoporin Nup54 alpha-helical domain-containing protein)
- smc-4 (Structural maintenance of chromosomes protein 4)
- zyg-11 (Early embryogenesis protein zyg-11)
- cye-1 (G1/S-specific cyclin-E)
- ooc-3 (Chloride channel CLIC-like protein 1)
- rab-18 (Ras-related protein Rab-18)
- cin-4 (DNA topoisomerase-like protein cin-4)
- cyp-31A5 (CYtochrome P450 family)
- hel-1 (Spliceosome RNA helicase DDX39B homolog)
- cyp-31A3 (CYtochrome P450 family)
- cyp-31A2 (CYtochrome P450 family)
